Organism: Gallus gallus
Source: Gene Ontology annotations
Aspect: biological process
Evidence codes: IEA electronic annotation

Genes annotated directly (1):
- GPER1 (G protein-coupled estrogen receptor 1): involved in, IEA

Further genes annotated to more specific terms (68):
- PARP3 (poly(ADP-ribose) polymerase family member 3)
- LOC770026 (OX-2 membrane glycoprotein-like)
- CBL (Cbl proto-oncogene)
- IHH (indian hedgehog)
- GLI3 (GLI family zinc finger 3)
- SAMSN1 (SAM domain, SH3 domain and nuclear localization signals 1)
- CBLB (Cbl proto-oncogene B)
- CST7 (cystatin F)
- PTPN6 (protein tyrosine phosphatase non-receptor type 6)
- DLG5 (discs large MAGUK scaffold protein 5)
- LGALS3 (galectin 3)
- LAG3 (lymphocyte activating 3)
- TNFAIP3 (TNF alpha induced protein 3)
- SRC (SRC proto-oncogene, non-receptor tyrosine kinase)
- LAPTM5 (lysosomal protein transmembrane 5)
- GLMN (glomulin, FKBP associated protein)
- ZC3H12A (zinc finger CCCH-type containing 12A)
- ZBTB7B (zinc finger and BTB domain containing 7B)
- LRFN5 (leucine rich repeat and fibronectin type III domain containing 5)
- ASCL2 (achaete-scute family bHLH transcription factor 2)
- PAG1 (phosphoprotein membrane anchor with glycosphingolipid microdomains 1)
- SCRIB (scribble planar cell polarity protein)
- RC3H2 (ring finger and CCCH-type domains 2)
- ANXA1 (annexin A1)
- BANK1 (B-cell scaffold protein with ankyrin repeats 1)
- FN1 (fibronectin 1)
- IRF1 (interferon regulatory factor 1)
- JAK3 (Janus kinase 3)
- TMEM131L (transmembrane 131 like)
- CEBPB (CCAAT/enhancer binding protein beta)
- NR1D1 (nuclear receptor subfamily 1 group D member 1)
- FOXJ1 (forkhead box J1)
- CD200 (CD200 molecule)
- FYN (FYN proto-oncogene, Src family tyrosine kinase)
- CRTAM (cytotoxic and regulatory T-cell molecule)
- SDC4 (syndecan 4)
- PTPN22 (protein tyrosine phosphatase non-receptor type 22)
- FGR (FGR proto-oncogene, Src family tyrosine kinase)
- VTCN1 (V-set domain containing T cell activation inhibitor 1)
- SOX11 (SRY-box 11)
- ENPP3 (ectonucleotide pyrophosphatase/phosphodiesterase 3)
- VSIR (V-set immunoregulatory receptor)
- FER (fer (fps/fes related) tyrosine kinase)
- CD200L (CD200 molecule-like)
- GPNMB (glycoprotein nmb)
- ARG2 (arginase 2)
- A0A8V0YZH6
- ATM (ATM serine/threonine kinase)
- LOXL3 (lysyl oxidase like 3)
- RC3H1 (ring finger and CCCH-type domains 1)
- BCL6 (BCL6 transcription repressor)
- CLNK (cytokine dependent hematopoietic cell linker)
- FAM76B (family with sequence similarity 76 member B)
- DUSP3 (dual specificity phosphatase 3)
- TBX21 (T-box transcription factor 21)
- A0A8V0ZVA9
- PRKAR1A (protein kinase cAMP-dependent type I regulatory subunit alpha)
- TNFRSF21 (TNF receptor superfamily member 21)
- NR1H3 (nuclear receptor subfamily 1 group H member 3)
- BMP4 (bone morphogenetic protein 4)
- CSK (C-terminal Src kinase)
- SFRP1 (secreted frizzled related protein 1)
- PIBF1 (progesterone immunomodulatory binding factor 1)
- RUNX3 (runt related transcription factor 3)
- UFL1 (UFM1 specific ligase 1)
- SYT11 (synaptotagmin 11)
- TNFRSF13B (TNF receptor superfamily member 13B)
- RIPOR2 (RHO family interacting cell polarization regulator 2)

GO term: negative regulation of leukocyte activation
Any process that stops, prevents, or reduces the frequency, rate, or extent of leukocyte activation.
Identifier: GO:0002695
Synonyms: down regulation of leukocyte activation; down-regulation of leukocyte activation; downregulation of leukocyte activation; negative regulation of immune cell activation; negative regulation of leucocyte activation
Parent terms: is a negative regulation of immune system process; is a regulation of leukocyte activation; is a negative regulation of cell activation
Regulates: negatively regulates leukocyte activation
Child terms with annotated genes: negative regulation of mast cell activation (3); negative regulation of macrophage activation (10); negative regulation of lymphocyte activation (53); negative regulation of monocyte activation (1); negative regulation of neutrophil activation (3)
